# combined oxidative phosphorylation deficiency 15

Organism: Danio rerio
Source: Alliance of Genome Resources disease annotations
Evidence codes: IEA electronic annotation

A combined oxidative phosphorylation deficiency that has material basis in homozygous or compound heterozygous mutation] in the MTFMT gene on chromosome 15q22.31.

Associated genes (1):
- mtfmt (mitochondrial methionyl-tRNA formyltransferase): implicated via orthology, IEA based on MTFMT (Hsa)

Identifier: DOID:0111491
Synonyms: COMBINED OXIDATIVE PHOSPHORYLATION DEFECT TYPE 15; COXPD15
Parent terms: is a autosomal recessive disease; is a combined oxidative phosphorylation deficiency
